Gene list: PMC7870488-table2.docx-0-Co-expressed Genes Of CLIP4 Including Up And Down-Regulated Genes
Species: Homo sapiens
Database: Enrichr library Rummagene signatures
Study: PMC7870488
Set type: gene sets mined from supplementary tables of open-access papers
Resource: https://rummagene.com/

Labelled up (683):
TSPAN33, CHIC2, KDM5A, ICAM1, LY75, SAV1, ZC3H12C, WWTR1, TMEM217, CFI, SLC5A3, TRDMT1, EIF5A2, MRPS34, CHMP4C, SYNM, GNPTAB, KHDRBS3, BAG2, DDR2, MYLK, PLEKHG2, PTPN14, HNRNPLL, CLIC4,
UBXN2A, SPRY3, SIKE1, B3GNT5, DPYSL2, CRLF3, TMEM39A, CMPK1, ADGRA3, RDX, C1RL, GABPA, NAB1, OSBPL9, RBM7, TAF4B, WBP1, LRCH1, SOS1, CCDC93, RIOK3, SERPINB8, HIVEP2, ATP2C1, NPC1,
KPNA3, CAD, EPS15, PHACTR2, KDM4F, PCNX1, ANKRD13A, CCDC82, SNRNP25, ATG4C, PATL1, VPS54, NMI, OTULIN, INTS6L, GOPC, TTC7A, DENND2B, TEX10, TMEM170A, ROCK2, LDHB, CYB561D2, INO80D, RASGEF1B,
MEF2A, PLAGL1, PAPOLG, TRIM2, SOCS5, NHSL1, FNDC4, NDUFA2, AMD1, GLG1, CBL, SINHCAF, ITSN2, SLFN5, HAPLN3, PPTC7, NRP2, PRRG1, ZNF146, TCF7L2, KLHL21, DNAJB4, AKT3, PABPC4L, APP,
MRPL54, FAS, AMER1, KCNK5, NCK1, SERAC1, TTL, CCNYL1, MMGT1, RND3, SPAST, ADCY3, CCNYL2, ATP10D, CARD6, NABP1, ZNF280C, MBP, LAMB3, AMOTL1, CHST11, PLXNA1, EPB41L2, RBMS2, RIF1,
PLEKHM3, BTC, RAPGEF1, MTHFD1L, USP31, OSMR, RASA2, ZNF383, GRAMD2B, PM20D2, RASSF2, MAPK14, TIAM2, RPE, ITGB4, PTPRK, ZNF292, ANXA1, MAPK1, MNDA, SEL1L3, TLCD3A, EML4, ATP11A, TLR2,
GPM6B, HYCC2, PRKD3, HYCC1, RRAGC, CPQ, KDM4E, GTPBP8, SLC12A6, OTUD4, TUBB6, TLR1, PLEKHA1, TEX264, GCFC2, PRKY, CWC22, FAM168B, TCF7L1, FBXO17, WTAP, UBE2E3, LHFPL2, ZNF521, TENT4A,
ANXA8, CCNY, MFHAS1, RAP2A, CYP7B1, SLC9A6, TUT4, MIA, PLS3, KIAA1755, PKP1, DARS1, FMNL2, ACTN1, RNF19B, APOBEC3B, ZFAND5, CA13, FAAH, TANK, TTC33, AGO1, EPC2, ARL6IP6, IL34,
TMEM123, KLF12, MSN, SMC5, PPL, CD47, FZD7, PNRC1, LGALSL, DOCK7, KIRREL1, BIRC3, NSMAF, FZD6, GAMT, MICAL3, YBX3, IGF2BP2, KIF1B, BACE2, ACSL4, ARHGEF10, MLLT10, ATP5MC2, CREB3L4,
RSU1, LRP12, BICD2, ZNF507, CSNK2A2, ARHGAP31, H6PD, SVIL, CEP57, ZNF750, FBXO48, RNF217, CMTM7, GLIPR1, MEX3C, CFL2, ZFR, LUZP1, MPZL2, MID1, STK17B, NFE2L2, MRPL53, ABI2, FOXL1,
ARL10, BTBD3, LIMK2, AGO3, LIMS1, RASAL2, C1R, MALT1, ASAP1, BICC1, APOBEC3F, EXT1, DSC2, PIK3AP1, DSC3, ZNF518B, SLC39A14, NMT2, PRICKLE1, SOX10, SLC16A1, SLFN13, LBR, DAPP1, LSM14A,
CLCN4, ACTR3, SLC60A1, CTTNBP2NL, NPAT, ANKH, NOTCH1, TMBIM1, SIRPA, PIKFYVE, MTMR2, LYN, PRXL2C, RBFOX2, SFRP1, BMPR2, SCLT1, SOD2, HACD1, ULBP3, DCBLD1, GPR161, ICE1, TMEM17, RRAS2,
LRIG3, AKAP13, PLXDC2, ETV6, MPZL3, DSE, UBASH3B, ST3GAL6, MSL3, ADAM17, NFIL3, ADARB1, MLXIP, NT5C2, PLSCR4, ZDHHC18, HDAC4, TPST1, NT5DC3, UBA2, PAPSS1, YIPF4, SPTBN1, CELF2, GPN1,
CCDC50, FOXC1, PICALM, CDK6, GAN, XRN1, ZNF644, DZIP1, SEPTIN10, FUT4, RAI14, FAM3C, SH3BP2, VPS13A, AGO4, TMEM237, ROR1, PIWIL4, AGTPBP1, BACH1, CREB3L2, ERC1, ALDH1L2, SPSB1, HSPA4L,
LY75-CD302, PAG1, PRKAG2, PRNP, PPM1F, HPS5, YES1, APOBEC3H, SDHD, GARRE1, XPO4, IFFO2, TMOD2, NDUFB10, FNDC3B, BMAL2, RHBDL2, TLE4, ARHGEF9, TSPAN2, ZNF267, LATS2, SPRY2, LRP6, ETV3,
SLFN12L, KIAA1671, CXCL16, ARL4C, TMEM71, CORO1C, CCDC88A, ANKRD27, ZFP82, SCHIP1, CEP170, STRN, CDH3, SACS, TMEM200A, TFCP2L1, SAMTOR, MBNL1, NDEL1, UGP2, TRPC1, TMEM38A, RNF150, APOBEC3G, ETS1,
RAB23, TRIM29, RCAN3, MRAS, MGAT5, XPO5, IL1RAP, GABRP, MYO1E, ITGB8, STK38, RAB42, ESYT2, MAML2, NFIB, CALD1, RARB, SMO, PTAR1, SLFN12, SIRPG, OPTN, HYPK, FERMT2, UQCR11,
PCNP, CDKL1, METTL4, TJP2, ANAPC1, ATL2, CLCN5, TET1, DSG2, KLF5, SOX9, RMP64, SLC35G1, DCXR, FGD4, FOXN3, SH3GLB1, AHR, QKI, FAM107A, LRRC8C, ASXL1, TMEM43, ITPRIPL1, ARHGAP21,
EPHA2, WDR43, LAMP2, RAPGEF2, TIGD2, RIMS3, PRKX, MDFIC, RIPK2, NCK2, SFT2D2, CPNE8, PSAT1, SPDEF, CLASP1, ABHD17B, USP6NL, PPP1CB, EFNA5, SNRNP35, ZHX1, C1GALT1, SIRPB1, QPCT, PYM1,
ZNF512, EHBP1, PROS1, SRPK1, ATP6V1E2, RUBCNL, PGM2, MAP7D3, ULBP1, RBMS1, ATF7IP, PYHIN1, STARD4, PTCH1, ENOX2, TGFA, LRRK1, JOSD1, NEMP2, DDX18, PLCG2, SERPINB5, KCMF1, FRMD3, PCNX2,
APLF, CEP85L, ANXA8L1, ITGA9, APOBEC3D, POLH, BNIP2, IL18R1, IFNAR2, RHBDF2, PIM1, ABI1, KRT23, CAV2, STK24, ULBP2, MMP7, RPS6KA3, PROM1, USP34, CALU, RAB29, BTN2A2, RAB12, LPIN1,
L3MBTL4, EVC2, RUNX3, MCFD2, LPCAT2, BBOX1, PTPN4, RPEL1, TBC1D1, RCN1, TRAM1, TBC1D4, LEPROT, TXNRD3, ADCY7, SMURF1, PAQR8, OSBPL3, PELI1, ADAMTS5, TEAD1, TMEM117, TMEM217B, CFLAR, DIAPH2,
VEPH1, AEBP2, EMP1, TULP3, QTMAN, OGFRL1, GPRIN2, ZRANB2, FHIP1A, BACH2, INPP4A, CRYAB, KIAA1549L, PPP1R21, PLEKHG6, FLYWCH2, KANSL1L, ADORA2B, GPR180, DUSP11, KLF11, SLFN11, ANKS6, BICD1, PLSCR1,
MEMO1, BTN2A1, CDIN1, ARAP2, GABARAPL1, PKD2, SGTB, ECHDC1, FAM171A1, FOXN2, C1S, GPR75, IFRD1, SLC25A32, NDUFAF7, CDC14C, TTLL4, SH3KBP1, MACF1, MAFG, MOB3B, ANKRD6, STON1, FAT1, RYK,
APOL6, INPP1, RIMKLB, PPARA, UQCRQ, NCKAP1, STON1-GTF2A1L, SSPN, SERF2, TMEM220, BIRC2, PAQR3, ANXA3, PLEKHG1, SERBP1, MAP2, DOCK5, SUPT7L, NPR2, BTN2A3P, TLR6, ZDHHC20, CDC50A, DSG3, PPFIBP1,
RHOQ, EOGT, MAP3K2, ARL5B, HID1, MSANTD4, SAMD4A, BLOC1S1, CACHD1, DPYD, ATP11C, CYRIA, PITPNB, SMCHD1, CHST3, YEATS2, MSANTD3, GABARAPL3, PPP4R3B, FAM135A, PEAK1, NFE2L3, CLMP, KANK1, DISC1,
NFAT5, ZNF532, SLC71A2, YAP1, ABHD13, JRKL, ADPRH, ATG9A, SCPEP1, COMMD2, KLF13, KDM4D, STARD7, MYO9A, DRC9, GLS, TBX19, SIK2, ZNF462, CCNYL3, HS2ST1, IFT43, RGMA, IPO5, DESI2,
KCTD9, OSBPL11, MICALL1, MYG1, FGFR1OP2, CDC14B, RLF, SNCA
